GO term: succinate transmembrane transporter activity
Species: Arabidopsis thaliana
Database: Gene Ontology annotations
Description: Enables the transfer of succinate, the dianion of ethane dicarboxylic acid, from one side of a membrane to the other.
Identifier: GO:0015141
Parent terms: is a C4-dicarboxylate transmembrane transporter activity
Child terms with annotated genes: succinate:fumarate antiporter activity (1)
Aspect: molecular function
Evidence codes: IBA biological aspect of ancestor; IGI genetic interaction

Genes annotated directly (4):
- DIC2 (dicarboxylate carrier 2): enables, IBA
- DIC3 (dicarboxylate carrier 3): enables, IBA
- mSFC1 (Mitochondrial substrate carrier family protein): enables, IGI with SGD:S000003856 PMID:12527366
- UCP5 (uncoupling protein 5): enables, IBA
